Organism: Homo sapiens
Source: Gene Ontology annotations
Aspect: biological process
Evidence codes: IDA direct assay

Genes annotated directly (2):
- TLR2 (toll like receptor 2): acts upstream of or within, IDA PMID:19931471
- TLR6 (toll like receptor 6): acts upstream of or within, IDA PMID:19931471

GO term: detection of diacyl bacterial lipopeptide
The series of events in which a diacylated bacterial lipopeptide stimulus is received by a cell and converted into a molecular signal. Diacylated bacterial lipoproteins are lipopeptides of bacterial origin containing a nonprotein moiety consisting of two acyl groups.
Identifier: GO:0042496
Synonyms: detection of diacylated bacterial lipoprotein
Parent terms: is a detection of bacterial lipopeptide; is a response to diacyl bacterial lipopeptide
